Organism: Homo sapiens
Source: ChEA3 tissue library, ovary
Content: genes co-expressed with the factor in samples of this tissue

Co-expressed genes (300):
SLC5A8, ERC2, NBPF5P, POTED, OR52N4, CEACAM20, ARGFX, CELA3B, GRM3, CNTNAP3B, RP11-574M7.2, ADCY10, OR1D2, MYH8, OR1L6, HYDIN2, AOX2P, RP11-294C11.7, PPP1R17, ULK4P2, PRR20C, SLC13A1, LOXHD1, DNAH9, TEX26,
PRAMEF1, PNLIPRP2, PSG11, RP11-527L4.9, TPTE2P1, OR1L4, POTEB, COL19A1, CDH9, OR2T34, PPFIA2, ELSPBP1, MAEL, OR1L1, DEFB104A, DEFB116, OR2T27, DEFB104B, OR4N3P, FRMPD2B, CXorf51B, OR10H4, OR2M2, HNRNPA3P5, SEMG2,
OR4B1, CTD-3187F8.12, RP11-56P9.11, OR2L2, DEFB119, DGAT2L6, KIR3DL2, TRIM51CP, AC125634.1, RP11-216M21.8, ZNF840P, OR2T1, TCP11X3P, DEFB108B, OR2M4, TPTE2P3, KLHL1, OR4K15, CFAP141, KIR3DP1, RHAG, CH17-262O2.2, RP11-163O19.16, OR51F2, ENTHD1,
OR6N2, TRIM77BP, BPIFC, TRIM49C, ZNF705CP, OR10Z1, OR6K2, DNASE2B, OR51M1, OR52B1P, PKD1L3, SPDYE7P, OR56B1, CCDC63, TRIM64C, OR6C75, HNRNPCL3, CTD-2132H18.5, IZUMO3, CCNYL3, IL9, RP11-1396O13.14, DEFB107B, OR52A5, ACCSL,
LRRC72, PTPN20CP, BTG4, GPR139, ZNF733P, CABS1, NF1P10, OR2L13, SPANXN4, RP11-119D9.4, PRAMEF33, INTS4P2, PSG8, LINC03052, TCP11X1, OR10J3, OR10J2P, GOLGA8DP, SMR3A, RSPO2, ADAD1, DDX4, MUC12, TRIM53CP, CR1L,
TCP11X2, TRGJ1, TRGJ2, UBTFL5, TRIM51G, CIMIP6, RGPD1, GABRR3, UGT2B24P, KIR3DL1, CTD-2299I21.1, OR14I1, OR2L5, ST13P12, LALBA, GPX5, SLC26A5, OR4H12P, RP11-597K23.1, HNRNPCL2, OR2AK2, TARDBPP2, RP11-368J21.3, OR51G1, PRAMEF31P,
RP11-114H24.2, RP11-163O19.10, UGT2B25P, OR4C5, OR4K8P, OR6Y1, BMS1P3, FCRLA, SLC22A24, OR2T4, OR51A7, IL36B, FRG2EP, PRAMEF15, TMPRSS11F, SLC6A5, CHIA, ZNF734P, CPO, RFX6, OR56B4, TSBP1, OR6C74, PRAMEF25, AC079395.1,
C2orf78, UOX, SLC25A31, OR4C3, UGT2B28, CYLC1, OR51H1, ERVV-1, AC006548.19, OR4M2, OR2M3, OR2T2, OR4K2, OR4X2, PRAMEF6, OR2W1, NF1P2, OR1N2, KRTAP21-1, IFNA4, OR4F21, KIR3DL3, OR56A5, BMS1P13, PRAMEF22,
OR2T7, SEMG1, OR4K1, OR4N2, PLCZ1, RIT2, GUCY2F, FSHB, SAMD7, BMS1P15, ZNF705B, GPRC6A, BMS1P11, OR10T2, WDR64, PGLYRP3, SPINK14, OR10A7, ZNF72BP, SPAM1, OR6M1, IGKV2D-26, OR52E2, OR4K11P, DEFB106B,
TRIM43B, OR4Q3, LRRC53, OR2M1P, MTCO3P23, ANKRD30BP1, SPAG11A, CSN2, NF1P7, RP11-754I20.3, OR10A5, PRAMEF10, ZNF705EP, OR2G6, OR56B2, OR8B12, DEFB109A, CCDC175, OR52D1, OR6C3, OR2H1, SPATA22, CH17-13I23.1, OR4C7P, CCDC196,
FAM106C, OR5B2, RP13-157F18.2, MYO1H, GOLGA6D, RP11-632K20.2, CASP1P2, IFNA10, OR12D1, PPP1R3A, ADH5P4, KIR2DP1, RP11-439M15.1, PPIAL4F, LCE6A, OR4C13, SPATA31A3, RPL31P57, SSU72L3, OR1D5, OR10J1, RP1-321E8.5, ZP2, BPIFB6, SPATA31A1,
DEFB107A, NHLH2, OR2T6, AMYP1, OR10J4, CLCA3P, OR52J3, OR10K2, AC104389.32, TOX4P1, ELAVL4, OR4F4, KRTAP26-1, OR4D10, SPMIP7, OR11K2P, TRIM51DP, OR7E145P, KIR2DL2, ZC2HC1B, OR4G2P, DEFB108A, SLC15A5, SLC9B1P2, NOX3

Transcription factor: ZNF705G (zinc finger protein 705G)
